Disease: progressive supranuclear palsy
Species: Homo sapiens
Database: Alliance of Genome Resources disease annotations
Description: A movement disease that is characterized by serious and progressive problems with control of gait and balance, along with complex eye movement and thinking problems. It involves gradual deterioration and death of specific volumes of the brain.
Identifier: DOID:678
Synonyms: Familial Progressive Supranuclear Palsy; Progressive Supranuclear Ophthalmoplegia; progressive supranuclear palsies; PSP; Richardson's Syndrome; Richardson Syndrome
Parent terms: is a movement disease; is a ophthalmoplegia; is a basal ganglia disease; is a tauopathy
Evidence codes: IAGP association of genotype and phenotype; IDA direct assay; IEP expression pattern

Associated genes (6):
- MAP2K6 (mitogen-activated protein kinase kinase 6): implicated, IDA PMID:12392790
- TARDBP (TAR DNA binding protein): marker, IEP PMID:20512649
- MAPT (microtubule associated protein tau): implicated, IAGP PMID:19879020; IAGP PMID:15792962; IAGP; 1 more
- SOD1 (superoxide dismutase 1): marker, IEP PMID:11879807
- OGG1 (8-oxoguanine DNA glycosylase): marker, IEP PMID:15841414
- NAT2 (N-acetyltransferase 2): implicated, IAGP PMID:22424094
